# abnormal wolffian duct morphology

Organism: Mus musculus (genes given as human orthologs)
Source: Harmonizome dataset MPO Gene-Phenotype Associations
Set type: phenotype
Association: gene-phenotype associations from phenotyping studies of knockout mice
Measurement: association by various assays depending on phenotype

any structural anomaly of the transient embryonic drainage tubes of the embryonic kidney (mesonephric tubules) that empty into the cloaca and later develop into the ductus deferens in the male (Mammalian Phenotype Ontology, MP_0003827)

Genes (17):
FGF10, FOXC1, GFRA1, WNT9B, AMER1, DLG1, GATA3, AR, OSR1, LZTS2, LAMC1, EMX2, ALDH1A2, INHBA, PAX2, MYCN, BMP4

Link: http://www.informatics.jax.org/searches/Phat.cgi?id=MP:0003827
